# single thymine insertion binding (GO:0032143)

Organism: Homo sapiens
Source: miEAA, GO Annotations indirect mature

microRNAs (66):
hsa-let-7a-3p, hsa-let-7b-3p, hsa-let-7f-1-3p, hsa-let-7f-2-3p, hsa-miR-1-3p, hsa-miR-101-3p, hsa-miR-106b-5p, hsa-miR-1185-1-3p, hsa-miR-1185-2-3p, hsa-miR-1231, hsa-miR-1250-3p, hsa-miR-142-5p, hsa-miR-153-5p, hsa-miR-155-5p, hsa-miR-15a-5p, hsa-miR-16-5p, hsa-miR-183-5p, hsa-miR-192-5p, hsa-miR-193b-3p, hsa-miR-196b-5p, hsa-miR-21-5p, hsa-miR-215-5p, hsa-miR-23b-3p, hsa-miR-26a-5p, hsa-miR-300,
hsa-miR-3163, hsa-miR-3179, hsa-miR-324-3p, hsa-miR-324-5p, hsa-miR-33a-3p, hsa-miR-381-3p, hsa-miR-383-5p, hsa-miR-409-3p, hsa-miR-4288, hsa-miR-4318, hsa-miR-4427, hsa-miR-4475, hsa-miR-4635, hsa-miR-4666a-3p, hsa-miR-4680-3p, hsa-miR-4693-5p, hsa-miR-4753-3p, hsa-miR-4768-5p, hsa-miR-4789-5p, hsa-miR-484, hsa-miR-5187-3p, hsa-miR-548at-5p, hsa-miR-548u, hsa-miR-5590-3p, hsa-miR-561-3p,
hsa-miR-5694, hsa-miR-6126, hsa-miR-615-3p, hsa-miR-632, hsa-miR-6755-3p, hsa-miR-6809-3p, hsa-miR-6833-3p, hsa-miR-6864-5p, hsa-miR-7111-3p, hsa-miR-7161-5p, hsa-miR-7515, hsa-miR-7849-3p, hsa-miR-8087, hsa-miR-877-3p, hsa-miR-892a, hsa-miR-98-3p
